Organism: Caenorhabditis elegans
Source: Gene Ontology annotations
Aspect: biological process
Evidence codes: IBA biological aspect of ancestor

Genes annotated directly (1):
- tomm-7 (Mitochondrial import receptor subunit TOM7 homolog): involved in, IBA

GO term: positive regulation of protein localization to mitochondrion
Any process that activates or increases the frequency, rate or extent of protein localization to mitochondrion.
Identifier: GO:1903749
Parent terms: is a regulation of protein localization to mitochondrion; is a positive regulation of protein localization
Regulates: positively regulates protein localization to mitochondrion
